Organism: Homo sapiens
Source: Human Phenotype Ontology gene annotations

Genes with this phenotype in their diseases (2):
- RERE (arginine-glutamic acid dipeptide repeats): neurodevelopmental disorder with or without anomalies of the brain, eye, or heart (OMIM:616975, 1/10)
- TCF3 (transcription factor 3): agammaglobulinemia 8b, autosomal recessive (OMIM:619824, 2/2)

Phenotype: Prominent stem of antihelix
Increased protrusion of the antihelical ridge, proximal to its bifurcation, relative to the prominence of the helix.
Identifier: HP:0011240
Synonyms: Hyperplastic antihelix stem; Hypertrophic antihelix stem
Parent terms: is a Abnormality of stem of antihelix
